Increased Heart Rate MP:0002626
Mus musculus, Enrichr library MGI Mammalian Phenotype Level 4 2024

Set type: genes associated with a phenotype
Resource: http://www.informatics.jax.org/

Genes (86):
- Ace (angiotensin I converting enzyme)
- Adcy10 (adenylate cyclase 10)
- Adora2a (adenosine A2a receptor)
- Adora2b (adenosine A2b receptor)
- Adra2a (adrenergic receptor, alpha 2a)
- Arl6 (ADP-ribosylation factor-like 6)
- Arrb1 (arrestin, beta 1)
- Arsj (arylsulfatase J)
- Bbs1 (Bardet-Biedl syndrome 1)
- Cacna1b (calcium channel, voltage-dependent, N type, alpha 1B subunit)
- Cacna1d (calcium channel, voltage-dependent, L type, alpha 1D subunit)
- Calca (calcitonin/calcitonin-related polypeptide, alpha)
- Calm1 (calmodulin 1)
- Cav1 (caveolin 1, caveolae protein)
- Cd47 (CD47 antigen (Rh-related antigen, integrin-associated signal transducer))
- Clcn2 (chloride channel, voltage-sensitive 2)
- Cmya5 (cardiomyopathy associated 5)
- Ctif (CBP80/20-dependent translation initiation factor)
- Ctsl (cathepsin L)
- Cyp19a1 (cytochrome P450, family 19, subfamily a, polypeptide 1)
- Drd2 (dopamine receptor D2)
- Egfr (epidermal growth factor receptor)
- Fam161a (family with sequence similarity 161, member A)
- Fcgr2b (Fc receptor, IgG, low affinity IIb)
- Fhod1 (formin homology 2 domain containing 1)
- Fsd2 (fibronectin type III and SPRY domain containing 2)
- Gja5 (gap junction protein, alpha 5)
- Gnai2 (G protein subunit alpha i2)
- Gnb2 (guanine nucleotide binding protein (G protein), beta 2)
- Golga4 (golgin A4)
- Grem2 (gremlin 2, DAN family BMP antagonist)
- Gtpbp10 (GTP-binding protein 10 (putative))
- Hcrt (hypocretin)
- Hif1an (hypoxia-inducible factor 1, alpha subunit inhibitor)
- Hnrnpa1 (heterogeneous nuclear ribonucleoprotein A1)
- Hunk (hormonally upregulated Neu-associated kinase)
- Ier3 (immediate early response 3)
- Iqgap3 (IQ motif containing GTPase activating protein 3)
- Jup (junction plakoglobin)
- Kcnj3 (potassium inwardly-rectifying channel, subfamily J, member 3)
- Kcnj5 (potassium inwardly-rectifying channel, subfamily J, member 5)
- Kin (Kin17 DNA and RNA binding protein)
- Klhl29 (kelch-like 29)
- Leprotl1 (leptin receptor overlapping transcript-like 1)
- Lrig3 (leucine-rich repeats and immunoglobulin-like domains 3)
- Mchr1 (melanin-concentrating hormone receptor 1)
- Mgp (matrix Gla protein)
- Mrgprd (MAS-related GPR, member D)
- Mthfd2 (methylenetetrahydrofolate dehydrogenase (NAD+ dependent), methenyltetrahydrofolate cyclohydrolase)
- Nos1 (nitric oxide synthase 1, neuronal)
- Nos3 (nitric oxide synthase 3, endothelial cell)
- Nppa (natriuretic peptide type A)
- Obscn (obscurin, cytoskeletal calmodulin and titin-interacting RhoGEF)
- Pdc (phosducin)
- Pdcd7 (programmed cell death 7)
- Pitx3 (paired-like homeodomain transcription factor 3)
- Pnpla2 (patatin-like phospholipase domain containing 2)
- Prdm8 (PR domain containing 8)
- Prkab1 (protein kinase, AMP-activated, beta 1 non-catalytic subunit)
- Ptger1 (prostaglandin E receptor 1 (subtype EP1))
- Rcn2 (reticulocalbin 2)
- REN
- Rgs5 (regulator of G-protein signaling 5)
- Rock1 (Rho-associated coiled-coil containing protein kinase 1)
- Rrad (Ras-related associated with diabetes)
- Ryr2 (ryanodine receptor 2, cardiac)
- Spp1 (secreted phosphoprotein 1)
- Slc22a15 (solute carrier family 22 (organic anion/cation transporter), member 15)
- Slc44a1 (solute carrier family 44, member 1)
- Slc4a1 (solute carrier family 4 (anion exchanger), member 1)
- Slc4a7 (solute carrier family 4, sodium bicarbonate cotransporter, member 7)
- Slc6a2 (solute carrier family 6 (neurotransmitter transporter, noradrenalin), member 2)
- Sorbs2 (sorbin and SH3 domain containing 2)
- Sox4 (SRY (sex determining region Y)-box 4)
- Sun1 (Sad1 and UNC84 domain containing 1)
- Synm (synemin, intermediate filament protein)
- Synrg (synergin, gamma)
- Thra (thyroid hormone receptor alpha)
- Thrb (thyroid hormone receptor beta)
- Tph1 (tryptophan hydroxylase 1)
- Trim23 (tripartite motif-containing 23)
- Ube3c (ubiquitin protein ligase E3C)
- Ubr7 (ubiquitin protein ligase E3 component n-recognin 7 (putative))
- Vav2 (vav guanine nucleotide exchange factor 2)
- Vav3 (vav guanine nucleotide exchange factor 3)
- Wdfy1 (WD repeat and FYVE domain containing 1)
